Set: positive regulation of transcription by RNA polymerase I
Species: Homo sapiens
Database: Harmonizome dataset GO Biological Process Annotations 2025
Link: http://amigo.geneontology.org/amigo/term/GO:0045943
Set type: biological process
Association: gene-biological process associations from curated gene annotations
Measurement: association by literature curation

Genes (35):
ACTR6 ATF4 BAZ1B BNC1 CARM1 DDX11 DDX56 DEK DHX33 DNAJC5 EIF2AK3 ERBB2 ERCC6 HEATR1 IPPK LYAR MARS1 MTOR MYBBP1A MYO1E NOL11 PHF8 PIH1D1 PWP1 RASL11A
SF3B1 SIRT7 SMARCA4 SMARCA5 SMARCB1 UBTF UBTFL1 UTP15 WDR43 WDR75
